# thigmotropism

Organism: Danio rerio
Source: ZFIN single-gene phenotypes, by affected structure or process
Aspect: biological process

The movement of an organism, or part of an organism, such as leaves or tendrils, in response to a touch stimulus, usually toward or away from it.

Genes whose perturbation gives this phenotype (2):
- piezo2b (piezo-type mechanosensitive ion channel component 2b): (decreased occurrence) WT + MO2-piezo2b ZDB-PUB-131121-13; (decreased occurrence) WT + MO1-piezo2b ZDB-PUB-131121-13
- stac3 (SH3 and cysteine rich domain 3): (absent) stac3<mi34/mi34> + MO2-stac3 ZDB-PUB-130709-4; (decreased process quality) stac3<mi34/mi34> ZDB-PUB-130709-4; (decreased process quality) stac3<mi34/mi34> + MO2-stac3 ZDB-PUB-130709-4; 2 more

Identifier: GO:0009652
Parent terms: is a tropism; is a response to mechanical stimulus
